# PMC6815046-13073 2019 678 MOESM3 ESM.xlsx-BCL11A-Unnamed 0 BCL11A

Organism: Homo sapiens
Source: Enrichr library Rummagene transcription factors
Set type: gene sets mined from supplementary tables of open-access papers
Resource: https://rummagene.com/

Genes (58):
DAB1, UBC, ABL1, FYN, EPHB2, NEDD9, ROBO2, EIF4EBP1, EIF4B, SOX4, ID2, PAK2, CEP170, SMAD2, KIF26A, FOXG1, BCL11B, AKT1, RFX1, NCOA3, WASF1, AFDN, EPHA7, TAX1BP3, UBE2I,
EPHB1, UBQLN4, EEF1A1P5, NFIB, PELI2, GRB2, HDAC2, SIAH1, EEF1A1, CTNNB1, SMAD4, CTNND2, IRF2BPL, ACVR1B, CSK, RAP2A, YWHAG, TNIK, ZFPM2, EFNB2, EFNA5, SHB, BCL11A, PIK3R2, EP300,
GAREM1, SOCS6, SRC, CSNK2A2, ITSN1, CRK, SMURF1, NFIX

Study: PMC6815046
